Organism: Homo sapiens
Source: Harmonizome dataset DisGeNET Gene-Disease Associations
Set type: disease
Association: gene-disease associations curated from genetic association studies
Measurement: genetic association by data aggregation from genome-wide association and other genetic association studies

Genes (100):
VEGFA, NEFH, PLXNA2, OPN4, GLI1, ASCC1, HLA-A, DCLRE1B, SHH, FDXR, NFKB1, HTR1A, PTGFR, PEX19, CD40, GSDMD, GFAP, IL1B, MSC, POU4F1, SOD1, BMP4, NANOS2, TGFB2, LOXL1,
GNAQ, CYP1B1, NOS2, C3, FOXC1, PKD2L1, TLX2, MARCHF1, OPA1, APOA1, GPR158, TRPV4, AKR1B1, NR3C1, ARHGEF7, MAP2K1, CA2, SF3B1, HMX1, HPSE2, GNA11, FLT4, ACSM3, GHSR, THBS1,
ALB, CDKN1A, C1QB, TNFSF14, BAP1, BCL2L1, FKBP4, MYOC, SLC12A9, PRKCA, MMP2, ADAMTS17, CYSLTR2, EDNRB, CP, OPTN, DDIT3, TGM2, ASB10, CRYAA, CCN2, ABCB6, BMP2, NLRP3, TEK,
CRYBA1, PITX3, BAK1, TLR4, PTGER2, SMO, ADRB2, P2RY12, FAS, FKBP5, LINGO1, CCND1, SRSF3, FOXE3, TP53, MMP9, MMP1, HCG22, ALKBH1, LTBP2, BDNF, TPI1, SPRR2A, CAV1, JUN

Gene list: Ocular Hypertension
Link: https://www.disgenet.org/browser/0/1/0/C0028840
